# PIP2(20:1(11Z)/18:2(9Z,12Z))

Organism: Homo sapiens
Source: Harmonizome dataset HMDB Metabolites of Enzymes
Set type: metabolite
Association: protein-metabolite associations by manual literature curation
Measurement: association by literature curation

Genes (80):
ACAP1, ASAP1, ATP10A, ATP10B, ATP10D, ATP11A, ATP11B, ATP11C, ATP8A1, ATP8A2, ATP8B1, ATP8B2, ATP8B3, ATP8B4, ATP9A, CAVIN2, INPP5D, INPPL1, PIGA, PIGB, PIGC, PIGF, PIGG, PIGH, PIGL,
PIGM, PIGN, PIGO, PIGQ, PIGS, PIGT, PIGU, PIGV, PIGW, PIGX, PIGY, PIGZ, PIK3C3, PIK3CA, PIK3CB, PIK3CD, PIK3CG, PIP4P1, PIP4P2, PISD, PITPNA, PITPNB, PITPNC1, PITPNM1, PITPNM2,
PITPNM3, PLA1A, PLCB1, PLCB2, PLCB3, PLCB4, PLCD1, PLCD3, PLCD4, PLCE1, PLCG1, PLCG2, PLCH1, PLCH2, PLCXD1, PLCXD2, PLCXD3, PLCZ1, PLEKHA8, PLSCR1, PLSCR2, PLSCR3, PLSCR4, PLSCR5, PLTP,
PREX1, PTDSS1, PTDSS2, PTEN, TPTE2

Link: http://www.hmdb.ca/metabolites/HMDB10118
